Organism: Homo sapiens
Source: Enrichr library GO Biological Process 2026
Set type: genes annotated to a Gene Ontology biological process
Resource: http://www.geneontology.org/

Genes (307):
ABL1 ACIN1 ACVR1C ADAMTSL4 ADIPOQ AIFM1 AIFM2 AKR1C3 ANKRD1 ANO6 APAF1 APBB1 APC APP ARHGEF7 ARL6IP5 ATF4 ATF6 ATG7 ATM BACE1 BAD BAK1 BARD1 BAX
BBC3 BCL10 BCL2 BCL2A1 BCL2L1 BCL2L10 BCL2L11 BCL2L2 BCL6 BCLAF1 BID BIN1 BLID BMF BMP2 BMP4 BNIP3 BNIP3L BOK BRMS1 BTG1 C1QBP C3orf38 CALHM2 CARM1
CASP1 CASP10 CASP12 CASP14 CASP2 CASP3 CASP4 CASP5 CASP6 CASP7 CASP8 CASP9 CCAR1 CCAR2 CCL2 CCL3 CD160 CD40 CD40LG CDK5 CDK5R1 CDKN2A CFLAR CIDEB CLIP3
CLU CRADD CSRNP3 CTLA4 CTNNB1 CTNNBL1 CTSD CTSH CXCR3 CYP1B1 DAB2IP DAPK1 DAPK2 DAPK3 DCUN1D3 DDIT3 DDX20 DDX3X DIABLO DKKL1 DLC1 DNAJA1 DNAJA3 DNM2 DUSP6
E2F1 ECSCR ECT2 EEF1E1 EMILIN2 EPHA7 ERCC3 F2R F3 FADD FAF1 FAM162A FANK1 FAP FAS FASLG FLCN FOXA1 FOXL2 FOXO1 FOXO3 FRZB FZD9 GADD45A GADD45B
GADD45G GPER1 GPLD1 GRAMD4 GRN GSK3A GSK3B GZMA HLA-G HMGB1 HOXA5 HRG HRK HSPD1 HTRA1 HTRA2 HTRA4 HTT IAPP IFIT2 IFNB1 IGFBP3 IL6 ING4 ING5
IP6K2 IRF5 ITGA4 ITGA6 ITGB1 JMY KCNMA1 KLF11 KNG1 LATS1 LATS2 LGALS1 LGALS2 LILRB1 MAP3K10 MAP3K20 MAP3K5 MAPK8 MCL1 MELK MLLT11 MNDA MOAP1 MTCH1 MTCH2
MYBBP1A NDUFA13 NET1 NEURL1 NEUROD1 NF1 NGFR NLRC4 NLRP2B NOS1 NUPR1 OLFM1 OMA1 PANO1 PAWR PCSK9 PDCD4 PDCD5 PDCD6 PHB1 PHLDA1 PHLDA3 PIDD1 PIP5KL1 PLCG1
PLEKHN1 PMAIP1 PNMA1 PNMA2 PNMA3 PNMA5 PNN PPARG PPID PRDM11 PRKCI PRNP PRR7 PTGIS PTPA PTRH2 PYCARD QRICH1 RACK1 RARG RASSF2 RBM5 RGCC RHOB RIPK1
RNF122 RNPS1 RPS3 RPS6 RPS6KA2 RRP1B RYBP SAP18 SAV1 SCIN SCRIB SEPTIN4 SFRP1 SFRP2 SFRP4 SIAH1 SIK1 SIRT1 SIRT2 SLC27A4 SLIT2 SMPD1 SNCA SOD1 SOX4
SP1 SPDEF SPHK2 SQSTM1 SRPK2 STK17A STK17B STK3 STK4 STPG1 TAF6 TCTN3 TFAP2A TFAP2B TFAP4 TFPT TGFB1 TGFB2 TGFB3 TGFBR1 TGM2 THBS1 TLE5 TMC8 TMEM196
TNF TNFAIP8 TNFRSF10A TNFRSF10B TNFRSF12A TNFRSF8 TNFSF10 TOP2A TP53 TP53BP2 TP63 TP73 TPD52L1 TRADD TRAF7 TRIM35 TRIM39 TSC22D1 UBD UBE2Z UNC13B USP17L24 USP27X UTP11 WNT10B
WNT5A WT1 XBP1 ZBP1 ZC3H12A ZNF268 ZNF622

Set: Positive Regulation of Apoptotic Process (GO:0043065)
